microRNA set: sebaceous gland development (GO:0048733)
Species: Homo sapiens
Database: miEAA, GO Annotations indirect mature

microRNAs (26):
hsa-miR-378a-3p, hsa-miR-5189-5p, hsa-miR-203b-3p, hsa-miR-1231, hsa-miR-4724-5p, hsa-miR-3911, hsa-miR-612, hsa-miR-27a-5p, hsa-miR-4690-3p, hsa-miR-6860, hsa-miR-130a-3p, hsa-miR-3120-5p, hsa-miR-5685, hsa-miR-6752-5p, hsa-miR-2909, hsa-miR-19b-3p, hsa-miR-361-3p, hsa-miR-4539, hsa-miR-7847-3p, hsa-miR-378g, hsa-miR-1285-3p, hsa-miR-4455, hsa-miR-6081, hsa-miR-3187-5p, hsa-miR-19a-3p,
hsa-miR-4486
